# Oxidoreductase Activity, Acting on the CH-OH Group of Donors, NAD or NADP as Acceptor (GO:0016616)

Organism: Homo sapiens
Source: Enrichr library GO Molecular Function 2026
Set type: genes annotated to a Gene Ontology molecular function
Resource: http://www.geneontology.org/

Genes (70):
- AKR1C4 (aldo-keto reductase family 1 member C4)
- BDH2 (3-hydroxybutyrate dehydrogenase 2)
- AKR1C1 (aldo-keto reductase family 1 member C1)
- FASN (fatty acid synthase)
- HSD17B11 (hydroxysteroid 17-beta dehydrogenase 11)
- DCXR (dicarbonyl and L-xylulose reductase)
- AKR1B10 (aldo-keto reductase family 1 member B10)
- KDSR (3-ketodihydrosphingosine reductase)
- BDH1 (3-hydroxybutyrate dehydrogenase 1)
- RDH11 (retinol dehydrogenase 11)
- ME2 (malic enzyme 2)
- DHRS4 (dehydrogenase/reductase 4)
- HADHA (hydroxyacyl-CoA dehydrogenase trifunctional multienzyme complex subunit alpha)
- HSD17B12 (hydroxysteroid 17-beta dehydrogenase 12)
- HSD17B14 (hydroxysteroid 17-beta dehydrogenase 14)
- HSD17B8 (hydroxysteroid 17-beta dehydrogenase 8)
- GPD1 (glycerol-3-phosphate dehydrogenase 1)
- GPD1L (glycerol-3-phosphate dehydrogenase 1 like)
- CRYL1 (crystallin lambda 1)
- DHDH (dihydrodiol dehydrogenase)
- HIBADH (3-hydroxyisobutyrate dehydrogenase)
- SDR42E2 (short chain dehydrogenase/reductase family 42E, member 2)
- MDH1 (malate dehydrogenase 1)
- CYP4A22 (cytochrome P450 family 4 subfamily A member 22)
- MDH2 (malate dehydrogenase 2)
- ADH4 (alcohol dehydrogenase 4 (class II), pi polypeptide)
- HADHB (hydroxyacyl-CoA dehydrogenase trifunctional multienzyme complex subunit beta)
- UGDH (UDP-glucose 6-dehydrogenase)
- HSD17B13 (hydroxysteroid 17-beta dehydrogenase 13)
- AKR1B15 (aldo-keto reductase family 1 member B15)
- DHRS7C (dehydrogenase/reductase 7C)
- IMPDH1 (inosine monophosphate dehydrogenase 1)
- GFUS (GDP-L-fucose synthase)
- HSD3B1 (hydroxy-delta-5-steroid dehydrogenase, 3 beta- and steroid delta-isomerase 1)
- HSD3B2 (hydroxy-delta-5-steroid dehydrogenase, 3 beta- and steroid delta-isomerase 2)
- HSD17B10 (hydroxysteroid 17-beta dehydrogenase 10)
- AKR1C3 (aldo-keto reductase family 1 member C3)
- PGD (phosphogluconate dehydrogenase)
- HMGCR (3-hydroxy-3-methylglutaryl-CoA reductase)
- SDR42E1 (short chain dehydrogenase/reductase family 42E, member 1)
- ME1 (malic enzyme 1)
- PRXL2B (peroxiredoxin like 2B)
- SPR (sepiapterin reductase)
- AKR1B1 (aldo-keto reductase family 1 member B)
- PTGR1 (prostaglandin reductase 1)
- HADH (hydroxyacyl-CoA dehydrogenase)
- G6PD (glucose-6-phosphate dehydrogenase)
- PHGDH (phosphoglycerate dehydrogenase)
- DHRS1 (dehydrogenase/reductase 1)
- DHRS2 (dehydrogenase/reductase 2)
- RDH10 (retinol dehydrogenase 10)
- ADH5 (alcohol dehydrogenase 5 (class III), chi polypeptide)
- DHRS7 (dehydrogenase/reductase 7)
- ABCC4 (ATP binding cassette subfamily C member 4 (PEL blood group))
- HSD3B7 (hydroxy-delta-5-steroid dehydrogenase, 3 beta- and steroid delta-isomerase 7)
- HSD17B4 (hydroxysteroid 17-beta dehydrogenase 4)
- CTBP1 (C-terminal binding protein 1)
- H6PD (hexose-6-phosphate dehydrogenase/glucose 1-dehydrogenase)
- IMPDH2 (inosine monophosphate dehydrogenase 2)
- CBR1 (carbonyl reductase 1)
- CBR4 (carbonyl reductase 4)
- HPGD (15-hydroxyprostaglandin dehydrogenase)
- AKR1E2 (aldo-keto reductase family 1 member E2)
- GRHPR (glyoxylate and hydroxypyruvate reductase)
- ME3 (malic enzyme 3)
- MDH1B (malate dehydrogenase 1B)
- NSDHL (NAD(P) dependent 3-beta-hydroxysteroid dehydrogenase NSDHL)
- EHHADH (enoyl-CoA hydratase and 3-hydroxyacyl CoA dehydrogenase)
- AKR1A1 (aldo-keto reductase family 1 member A1)
- DHRS7B (dehydrogenase/reductase 7B)
